Organism: Homo sapiens
Source: SynGO

Annotated genes (2):
- ADRB1 (adrenoceptor beta 1): PMID 10595521 (intacttissue, field, knockout, antagonist)
- GABBR1 (gamma-aminobutyric acid type B receptor subunit 1): PMID 11498050 (intacttissue, generic, knockout, antagonist)

Synaptic term: G protein-coupled neurotransmitter receptor activity involved in regulation of postsynaptic membrane potential
GO term: GO:0099579
